# Vasospasm, Intracranial

Organism: Homo sapiens
Source: DisGeNET, curated associations
Class: Disease or Syndrome

Associated genes (5):
- PLAT (plasminogen activator, tissue type): score 0.30; CTD; 1 papers
- S100A1 (S100 calcium binding protein A1): score 0.30; CTD; 1 papers
- S100A4 (S100 calcium binding protein A4): score 0.30; CTD; 1 papers
- S100A6 (S100 calcium binding protein A6): score 0.30; CTD; 1 papers
- S100B (S100 calcium binding protein B): score 0.30; CTD; 1 papers

UMLS: C0751895
